intrahepatic cholestasis of pregnancy 1
Danio rerio, Alliance of Genome Resources disease annotations

An intrahepatic cholestasis of pregnancy characterized by autosomal dominant inheritance that has material basis in mutation in the ATP8B1 gene on chromosome 18q21.

Identifier: DOID:0070228
Synonyms: ICP1; pregnancy related cholestasis 1
Parent terms: is a autosomal dominant disease; is a intrahepatic cholestasis of pregnancy
Evidence codes: IEA electronic annotation

Associated genes (1):
- atp8b1 (ATPase phospholipid transporting 8B1): implicated via orthology, IEA based on ATP8B1 (Hsa)
